# PTF1A (pancreas associated transcription factor 1a)

Organism: Homo sapiens
Source: ChEA3 tissue library, prostate
Content: genes co-expressed with the factor in samples of this tissue

Co-expressed genes (300):
ELOCP14, ELOCP7, RP11-81H14.4, ELOCP23, AC006133.3, AC009518.3, HLA-DQB3, IGHVIII-11-1, RP11-170L3.6, RP11-118N24.2, SERF1AP1, MRPS5P4, RP4-668E10.2, RAB11AP2, ZCCHC13, RP11-107P7.2, TRBV8-1, RP11-768G3.1, STARP1, EEF1A1P40, GS1-115M3.4, AC092013.1, CH17-184J24.3, CH17-184J24.4, CH17-220P3.1,
CH17-220P3.2, CH17-220P3.3, AC084121.14, RP11-179G8.1, RP11-101K23.1, RP11-552J9.9, RP11-292K15.1, RP11-245G13.1, RP11-375D13.1, TOMM20P3, IGFL1P2, KRTAP13-5P, DEFB104B, RP11-864N7.1, TUBB4BP4, DEFB104A, IGKV3-34, GAPDHP56, MOS, RP4-810F7.1, TRBV12-1, MTCO1P43, IGLVIV-53, CLUHP8, SMIM9,
LRRC34P1, DASS-397D15.4, RP11-109F19.1, OR6C76, RP11-368N21.1, RP11-113C12.8, TAAR8, RP3-474G15.1, TRAJ39, RPL36P20, RP11-498M14.2, RP11-640A1.4, RP11-390F10.3, RP11-702C7.1, RP11-111A24.2, OR5M9, OR4D6, OR5BE1P, RP11-758B24.1, TUBB4BP5, YPEL5P3, GPM6BP1, GPM6BP2, OR1AA1P, IFNA11P,
RP1-197J16.1, RP11-453O22.1, DDX43P2, RP6-166C19.22, S100A7P3, CDRT15P2, RP11-603B24.6, IGKV1-32, OR10G3, CTC-550B14.10, POU5F1P7, RP11-812E19.5, REXO1L11P, ARAFP3, KB-288A10.19, PRSS3P3, RP11-234P3.4, RP11-443B9.1, MTND4LP25, ELOCP35, AC007742.3, ELOCP26, BP-2168N6.3, OR10AK1P, OR2T4,
RP11-144A16.4, RP11-401F2.2, RP13-359K18.1, RP11-274M17.2, RP6-43L17.2, AC008984.5, TRMT112P1, RP11-677O4.5, RP11-373F14.2, RP11-492L8.1, RP11-483E23.7, RP11-167P23.2, TSPY14P, RP11-160K17.1, RP13-526J3.1, RPL5P21, RP11-626K17.2, CTB-60E11.11, RP11-1437A8.7, RP11-23E10.7, RP11-813B8.2, IGLVI-70, CTD-2579N5.4, AC008746.9, RP11-275N1.3,
RP11-433B3.1, CTD-2526A2.5, AC017019.1, IGHV3OR16-15, DUX4L51, RP11-373F14.1, AC137675.1, RP11-686N4.1, TRDJ1, MTCYBP6, IGHD2-2, VN1R105P, SLC25A1P2, CYP2C60P, RP11-390C19.1, USP9YP24, RP11-441G8.1, RP11-295P22.3, AC005042.1, AC006499.9, AC008622.1, AC010518.2, AC011380.1, AC012363.1, AC016734.1,
AC018902.1, AC022210.1, AC026449.1, AC055866.1, AC069499.1, AC073130.2, AC104581.1, AC105009.1, AC126407.1, AL049872.1, AL135842.1, AL138751.1, AL158839.1, AL356135.1, AP001888.1, CH17-184J24.2, CR759815.1, CR847794.1, CTD-2057D4.2, DASS-397D15.5, GU182339.6, GU182343.5, GU182343.7, GU182351.11, GU182351.6,
GU182352.6, GU182354.3, GU182354.5, GU182358.3, HLA-N, IGHD1-1, IGHD1-14, IGHD1-20, IGHD1-26, IGHD1-7, IGHD1OR15-1A, IGHD1OR15-1B, IGHD2-21, IGHD3-22, IGHD4-11, IGHD4-17, IGHD4-23, IGHD4-4, IGHD4OR15-4A, IGHD4OR15-4B, IGHD5-12, IGHD5-18, IGHD5-24, IGHD5-5, IGHD5OR15-5A,
IGHD5OR15-5B, IGHD6-13, IGHD6-19, IGHD6-25, IGHD6-6, IGHD7-27, IGHV1OR16-2, IGHVIII-22-2, KRTAP9-11P, NMTRS-TGA3-1, RP1-66C13.2, RP11-145M9.2, RP11-147B8.3, RP11-157B13.10, RP11-23E10.5, RP11-324E6.8, RP11-395E19.5, RP11-467N20.8, RP11-564H18.1, RP11-586K12.7, RP5-1174J21.1, RP6-166C19.17, RP6-166C19.18, RP6-166C19.20, RP6-166C19.23,
TEX28P1, TEX28P2, TRBD1, TRDD1, TRDD2, TRDD3, TRIM60P10Y, WI2-1043J20.1, XXBAC-BCX105G6.11, CH17-184J24.5, RP6-166C19.12, RP6-166C19.13, RP6-166C19.15, RP6-166C19.19, RP6-166C19.21, RP1-269O5.3, IGHVII-67-1, TSPY16P, RP6-166C19.16, IGHD2-15, AC063956.1, AC063956.2, RP11-1437A8.2, IGHVIII-25-1, RP11-366N18.5,
PNPLA4P1, RP11-19P22.3, AC027124.3, RP11-144A16.5, RP1-85D24.4, BRK1P2, AC097463.2, RP11-529J17.5, RP11-536P16.8, AC008641.1, REXO1L5P, TRDJ4, IGHVIII-67-2, ELOCP4, AC013442.1, AC010154.2, RP11-139F9.1, IGHD2-8, RP1-107N3.2, CTD-3216D2.4, AC006335.10, RP11-12K11.1, RP11-272G22.1, RP13-77O11.12, RP11-175M2.1,
RP11-535I24.2, CT47A10, CT47A2, CT47A3, CT47A4, CT47A5, CT47A8, CT47A9, RP11-651H2.1, CT47A6, GPM6BP3, RAC1P8, RPS28P1, RPL22P5, IGKV3-25, NDUFA5P7, HLA-S, MTND3P24, RP11-44I10.5, DEFB114, RP11-474O21.2, RP11-782K4.1, TRAJ57, RP11-552J9.13, AC010086.5
